Organism: Rattus norvegicus
Source: NCI-Nature Pathway Interaction Database, Enrichment Map gene sets
Note: members projected from human orthologs

Genes (80):
Gnao1, Rgs1, Mlst8, Limk1, Hgs, Rack1, Grk6, Cxcr4, Cd247, Hck, Lyn, RT1-Db1, Jak2, Gna13, Lck, Rac1, Crk, Pdpk1, Rhoc, Stat3, Plcb3, Src, Cxcl12, Mapkap1, Csk,
Stat1, Dnm1, Akt1, Ralb, Pik3cg, Ptk2b, Foxo1, Rhoa, Rhob, Gnai2, Pak1, Plcb2, Vps4b, Cfl1, Fyn, Stat5b, Mtor, Ptpn11, RT1-Da, Pik3cb, Plcb1, Stat2, Ptk2, Arr3, Cd3d,
Gnb1, Bcar1, Arrb2, Gnaz, Bad, Rictor, Cd3e, Cd4, Ptprc, Cd3g, Pxn, Ssh1, Prkcz, Yes1, Grk2, Pik3r1, Ptpn6, Vps4a, Fgr, Rap1b, Blk, Itch, Inpp5d, Stat5a, Ubqln1,
Gnai1, Vav1, Pik3r6, Gnai3, Mmp9

Pathway: CXCR4-mediated signaling events
